Organism: Mus musculus
Source: Alliance of Genome Resources curated wild-type expression
Aspect: anatomical structure

Genes expressed here (118):
- Loxl1 (lysyl oxidase-like 1): (TS17, RNA in situ)
- Myo15b (myosin XVB): (TS17, RNA in situ)
- Ccdc91 (coiled-coil domain containing 91): (TS17, RNA in situ)
- Scnn1b (sodium channel, nonvoltage-gated 1 beta): (TS17, RNA in situ)
- Col5a2 (collagen, type V, alpha 2): (TS17, RNA in situ)
- 4933409K07Rik (RIKEN cDNA 4933409K07 gene): (TS17, RNA in situ)
- Gtf2f1 (general transcription factor IIF, polypeptide 1): (TS17, RNA in situ)
- Rgs5 (regulator of G-protein signaling 5): (TS17, RNA in situ)
- Ddr2 (discoidin domain receptor family, member 2): (TS17, RNA in situ)
- Arl1 (ADP-ribosylation factor-like 1): (TS17, RNA in situ)
- Prc1 (protein regulator of cytokinesis 1): (TS17, RNA in situ)
- Agtr2 (angiotensin II receptor, type 2): (TS18, RNA in situ) PMID:10024874
- Gli1 (GLI-Kruppel family member GLI1): (TS17, RNA in situ)
- Sparc (secreted acidic cysteine rich glycoprotein): (TS17, RNA in situ)
- Gdnf (glial cell line derived neurotrophic factor): (TS15, RNA in situ) PMID:10471511
- Col13a1 (collagen, type XIII, alpha 1): (TS17, RNA in situ)
- Mak16 (MAK16 homolog): (TS17, RNA in situ)
- Col4a3 (collagen, type IV, alpha 3): (TS17, RNA in situ)
- Gopc (golgi associated PDZ and coiled-coil motif containing): (TS17, RNA in situ)
- Vcan (versican): (TS17, RNA in situ)
- Col9a1 (collagen, type IX, alpha 1): (TS17, RNA in situ)
- Tgfb1i1 (transforming growth factor beta 1 induced transcript 1): (TS17, RNA in situ)
- Tbx4 (T-box 4): (TS15, RNA in situ) PMID:21932311
- Tesc (tescalcin): (TS17, RNA in situ)
- Emilin1 (elastin microfibril interfacer 1): (TS17, RNA in situ)
- Lix1l (Lix1-like): (TS17, RNA in situ)
- Mmrn1 (multimerin 1): (TS17, RNA in situ)
- Lhx1os (LIM homeobox 1, opposite strand): (TS17, RNA in situ)
- Dnm3os (dynamin 3, opposite strand): (TS17, RNA in situ)
- Itih5 (inter-alpha-trypsin inhibitor, heavy chain 5): (TS17, RNA in situ)
- Actc1 (actin, alpha, cardiac muscle 1): (TS17, RNA in situ)
- Hey2 (hairy/enhancer-of-split related with YRPW motif 2): (TS17, RNA in situ)
- Rad23b (RAD23 homolog B, nucleotide excision repair protein): (TS17, RNA in situ)
- Csrp1 (cysteine and glycine-rich protein 1): (TS17, RNA in situ)
- Col4a5 (collagen, type IV, alpha 5): (TS17, RNA in situ)
- Itga9 (integrin alpha 9): (TS17, RNA in situ)
- Aff3 (AF4/FMR2 family, member 3): (TS17, RNA in situ)
- Ywhab (tyrosine 3-monooxygenase/tryptophan 5-monooxygenase activation protein, beta polypeptide): (TS17, RNA in situ)
- Nfs1 (nitrogen fixation gene 1 (S. cerevisiae)): (TS17, RNA in situ)
- Tmem45a (transmembrane protein 45a): (TS17, RNA in situ)
- Gli3 (GLI-Kruppel family member GLI3): (TS17, RNA in situ)
- Scd2 (stearoyl-Coenzyme A desaturase 2): (TS17, RNA in situ)
- Ccdc3 (coiled-coil domain containing 3): (TS17, RNA in situ)
- Dact1 (dishevelled-binding antagonist of beta-catenin 1): (TS17, RNA in situ)
- Pcyox1 (prenylcysteine oxidase 1): (TS17, RNA in situ)
- Bmp4 (bone morphogenetic protein 4): (TS15, RNA in situ) PMID:30714224; (TS17, RNA in situ); 1 more
- Ptn (pleiotrophin): (TS17, RNA in situ)
- Tgfb2 (transforming growth factor, beta 2): (TS17, RNA in situ)
- Gli2 (GLI-Kruppel family member GLI2): (TS17, RNA in situ)
- Kit (Kit proto-oncogene receptor tyrosine kinase): (TS17, RNA in situ)
- Col3a1 (collagen, type III, alpha 1): (TS17, RNA in situ)
- Ewsr1 (Ewing sarcoma breakpoint region 1): (TS17, RNA in situ)
- Tshz3 (teashirt zinc finger family member 3): (TS17, RNA in situ)
- Cd34 (CD34 antigen): (TS17, RNA in situ)
- Pid1 (phosphotyrosine interaction domain containing 1): (TS17, RNA in situ)
- Clu (clusterin): (TS17, RNA in situ)
- Eya1 (EYA transcriptional coactivator and phosphatase 1): (TS15, RNA in situ) PMID:10471511
- Psd2 (pleckstrin and Sec7 domain containing 2): (TS17, RNA in situ)
- Gata2 (GATA binding protein 2): (TS17, knock-in reporter) PMID:15542836
- Fbp1 (fructose bisphosphatase 1): (TS17, RNA in situ)
- Col23a1 (collagen, type XXIII, alpha 1): (TS17, RNA in situ)
- Ccne2 (cyclin E2): (TS17, RNA in situ)
- Dzip1 (DAZ interacting protein 1): (TS17, RNA in situ)
- Casp3 (caspase 3): (TS15, immunohistochemistry) PMID:16223478
- Gria4 (glutamate receptor, ionotropic, AMPA4 (alpha 4)): (TS17, RNA in situ)
- Dlx1 (distal-less homeobox 1): (TS17, RNA in situ)
- Nr2f2 (nuclear receptor subfamily 2, group F, member 2): (TS16, immunohistochemistry) PMID:22669823; (TS15, immunohistochemistry) PMID:22669823; 1 more
- Fktn (fukutin): (TS17, RNA in situ)
- Acaa1b (acetyl-Coenzyme A acyltransferase 1B): (TS17, RNA in situ)
- Meg3 (maternally expressed 3): (TS17, RNA in situ)
- Mfap2 (microfibrillar-associated protein 2): (TS17, RNA in situ)
- Reck (reversion-inducing-cysteine-rich protein with kazal motifs): (TS17, RNA in situ)
- Serping1 (serine (or cysteine) peptidase inhibitor, clade G, member 1): (TS17, RNA in situ)
- Tmem100 (transmembrane protein 100): (TS17, RNA in situ)
- Tgfbr1 (transforming growth factor, beta receptor I): (TS17, RNA in situ)
- Cd83 (CD83 antigen): (TS17, RNA in situ)
- Podxl (podocalyxin-like): (TS17, RNA in situ)
- Sema5a (sema domain, seven thrombospondin repeats (type 1 and type 1-like), transmembrane domain (TM) and short cytoplasmic domain, (semaphorin) 5A): (TS17, RNA in situ)
- Lgals1 (lectin, galactose binding, soluble 1): (TS17, RNA in situ)
- Col8a2 (collagen, type VIII, alpha 2): (TS17, RNA in situ)
- Adam19 (ADAM metallopeptidase domain 19): (TS17, RNA in situ)
- Synpo (synaptopodin): (TS17, RNA in situ)
- Gpr183 (G protein-coupled receptor 183): (TS17, RNA in situ)
- Top2b (topoisomerase (DNA) II beta): (TS17, RNA in situ)
- Nphp1 (nephronophthisis 1 (juvenile) homolog (human)): (TS17, RNA in situ)
- Tgfbi (transforming growth factor, beta induced): (TS17, RNA in situ)
- Lamc1 (laminin, gamma 1): (TS17, RNA in situ)
- S1pr3 (sphingosine-1-phosphate receptor 3): (TS17, RNA in situ)
- Prl3d1 (prolactin family 3, subfamily d, member 1): (TS17, RNA in situ)
- Acox3 (acyl-Coenzyme A oxidase 3, pristanoyl): (TS17, RNA in situ)
- Rdh10 (retinol dehydrogenase 10 (all-trans)): (TS15, RNA in situ) PMID:17473173
- Tcn2 (transcobalamin 2): (TS17, RNA in situ)
- Pcnt (pericentrin (kendrin)): (TS17, RNA in situ)
- H19 (H19, imprinted maternally expressed transcript): (TS17, RNA in situ)
- Nr2f1os (nuclear receptor 2 subfamily 1 opposite strand): (TS17, RNA in situ)
- Gulp1 (GULP, engulfment adaptor PTB domain containing 1): (TS17, RNA in situ)
- Unc5cl (unc-5 family C-terminal like): (TS17, RNA in situ)
- Igf1 (insulin-like growth factor 1): (TS17, RNA in situ)
- Foxp2 (forkhead box P2): (TS17, RNA in situ)
- Col14a1 (collagen, type XIV, alpha 1): (TS17, RNA in situ)
- Gng2 (guanine nucleotide binding protein (G protein), gamma 2): (TS17, RNA in situ)
- Wt1 (WT1 transcription factor): (TS14, RNA in situ) PMID:10349631; (TS15, RNA in situ) PMID:10471511
- Mfap4 (microfibrillar-associated protein 4): (TS17, RNA in situ)
- Col5a1 (collagen, type V, alpha 1): (TS17, RNA in situ)
- 5830407P18Rik (RIKEN cDNA 5830407P18 gene): (TS17, RNA in situ)
- Pdgfra (platelet derived growth factor receptor, alpha polypeptide): (TS17, RNA in situ)
- Cxcl12 (C-X-C motif chemokine ligand 12): (TS17, RNA in situ)
- Sall4 (spalt like transcription factor 4): (TS17, RNA in situ)
- Prl3b1 (prolactin family 3, subfamily b, member 1): (TS17, RNA in situ)
- Olfml3 (olfactomedin-like 3): (TS17, RNA in situ)
- Cox16 (cytochrome c oxidase assembly protein 16): (TS17, RNA in situ)
- Entpd5 (ectonucleoside triphosphate diphosphohydrolase 5): (TS17, RNA in situ)
- Zeb2 (zinc finger E-box binding homeobox 2): (TS17, RNA in situ)
- Prrx1 (paired related homeobox 1): (TS17, RNA in situ) PMID:7577675
- Ptp4a2 (protein tyrosine phosphatase 4a2): (TS17, RNA in situ)
- Prickle2 (prickle planar cell polarity protein 2): (TS17, RNA in situ)
- Rhoa (ras homolog family member A): (TS17, RNA in situ)
- Gnb4 (guanine nucleotide binding protein (G protein), beta 4): (TS17, RNA in situ)

Further genes annotated to more specific terms (161):
Stc1, Wnt2b, Pten, Parp9, Mmadhc, Mycn, Nipsnap3b, Lamb1, Elk3, Gja1, Tcf7, Zfp704, Hhip, Mbtps1, Mecom, Bmp5, Pax2, Igdcc3, Foxk1, Ctc1, Tbx2, Aldh1a1, Plat, Usp9x, Dsg2,
Emx2, Aldh1a3, Hoxa13, Nid2, Rarg, Myc, Tcf21, Dkk1, Meis1, Rxra, Cdh6, Bcl2, Sfrp2, Mfap3, Akt1, Synm, Rxrb, Wnt2, Arl2bp, Stra6, Plau, Ets1, Nfia, Axin2, Bgn,
Psmc2, Klf4, Cyp26a1, Srrd, Crabp1, Ngfr, Rara, Ddx21, Crabp2, Adam24, Notch1, Fgf7, Grhl1, Neo1, Prom1, Hmga2, Hgf, Bmpr1a, Fam53a, Robo2, Aldh1a2, Id1, Hoxb9, Pdgfc, Gbx1,
Mfge8, Rarb, Sox9, Isl1, Hs6st2, Ints10, Acta2, Paics, Max, Tgfb3, Gata3, Bmal2, Hoxa3, Lef1, Reln, Hoxd12, Mir137, Map3k5, Inhba, Cdh2, Nr5a1, Mir503, Hoxa10, Wnt4, Osr1,
Etl4, Wnt5a, Ptgfr, Cdh11, Ltbp1, Erg, Mir674, Sall1, Ywhaq, Mmachc, Gfra1, Ctxn3, Six1, Mir202, Tgfb1, Fyttd1, Ctbp1, Igfbp6, Eno1, Id2, Gpd1, Usp39, Lims1, Plet1, Tle6,
Foxc2, Shh, Zfp354c, Hdgfl3, Pkd2, Lgr5, Greb1, Ar, Srgap1, Cyp1b1, Cyp51, Dnmt1, Pitx2, Meox1, Pbx1, Tbx3, Mdk, Slc6a20b, Prdm5, Nampt, Itgb1, Etv4, Cyp26b1, Peg3, Six2,
Foxc1, Sox11, Hoxd13, Mir709, Ptch1, Srf, Canx, Prdm1, Evx2, Rxrg, Myl9

Structure: genitourinary system mesenchyme
Identifier: EMAPA:16576
Parent terms: is a embryo mesenchyme; part of genitourinary system
Child terms with annotated genes: mesonephros mesenchyme (183); gonad primordium mesenchyme (5); cloaca associated mesenchyme (11); mesenchyme of urogenital sinus (86)
